Disease: craniosynostosis 3
Species: Danio rerio
Database: Alliance of Genome Resources disease annotations
Description: A craniosynostosis that has material basis in heterozygous mutation in the TCF12 gene on chromosome 15q21.
Identifier: DOID:0061011
Synonyms: coronal craniosynostosis; CRS3; TCF12-RELATED CRANIOSYNOSTOSIS
Parent terms: is a autosomal dominant disease; is a craniosynostosis
Evidence codes: IEA electronic annotation

Associated genes (1):
- tcf12 (transcription factor 12): implicated via orthology, IEA based on TCF12 (Hsa)
